phospholipid metabolic process
Candidozyma auris, Gene Ontology annotations

The chemical reactions and pathways involving phospholipids, any lipid containing phosphoric acid as a mono- or diester.

Identifier: GO:0006644
Synonyms: phospholipid metabolism
Parent terms: is a lipid metabolic process; is a organophosphate metabolic process
Child terms with annotated genes: glycerophospholipid metabolic process (37); inositol phosphoceramide metabolic process (3); phospholipid biosynthetic process (42); phospholipid catabolic process (8); isopentenyl diphosphate metabolic process (2)
Aspect: biological process
Evidence codes: IEA electronic annotation

Genes annotated directly (3):
- B9J08_001465: acts upstream of or within, IEA
- B9J08_003032: acts upstream of or within, IEA
- B9J08_004182: acts upstream of or within, IEA

Further genes annotated to more specific terms (62):
- B9J08_000474
- B9J08_001036
- B9J08_001039
- B9J08_001266
- B9J08_001267
- B9J08_001576
- B9J08_001759
- B9J08_001798
- B9J08_002181
- B9J08_002308
- B9J08_002358
- B9J08_002536
- B9J08_002762
- B9J08_002814
- B9J08_003111
- B9J08_003240
- B9J08_003486
- B9J08_003621
- B9J08_003765
- B9J08_003885
- B9J08_003959
- B9J08_003971
- B9J08_004004
- B9J08_004010
- B9J08_004295
- B9J08_004734
- B9J08_005224
- B9J08_005295
- CJI97_000505
- CJI97_000738
- CJI97_000894
- CJI97_001056
- CJI97_001193
- CJI97_001207
- CJI97_001339
- CJI97_001601
- CJI97_001903
- CJI97_001925
- CJI97_002109
- CJI97_002459
- CJI97_002506
- CJI97_002817
- CJI97_002870
- CJI97_003315
- CJI97_003441
- CJI97_003560
- CJI97_003694
- CJI97_003978
- CJI97_004013
- CJI97_004063
- CJI97_004139
- CJI97_004291
- CJI97_004358
- CJI97_004393
- CJI97_004640
- CJI97_004718
- CJI97_005116
- CJI97_005230
- CJI97_005306
- CJI97_005379
- CJI97_005404
- HMG1 (hydroxymethylglutaryl-CoA reductase (NADPH) HMG1)
